Organism: Caenorhabditis elegans
Source: WormEnrichr library Coexpression Predicted GO Molecular Function 2018
Set type: genes predicted for the term from their co-expression with genes already linked to it

Genes (88):
aat-9, abt-6, alg-2, ama-1, apc-11, aptf-2, aptf-4, asp-19, baf-1, bub-3, C55A1.1, C56G2.5, cdk-11.2, cpf-2, cul-1, cya-1, cyb-1, cyn-10, cyn-8, dcn-1, dct-13, div-1, dsh-2, ebp-3, eme-1,
ergo-1, eri-7, F10E7.1, F19B6.1, F20D6.9, F39F10.2, F39F10.3, flh-1, flh-3, gip-1, ham-3, hasp-1, icp-1, kin-33, knl-1, lex-1, lin-35, mcm-10, mlh-1, nrde-3, pap-2, pap-3, par-2, pcn-1, pdk-1,
pgam-5, pole-2, pri-1, R02C2.1, R09D1.13, rpa-1, rsp-1, set-2, snrp-200, sra-33, str-101, str-102, str-136, str-149, str-164, str-207, str-217, str-238, str-250, str-256, str-82, str-85, str-88, swan-1, taf-11.1,
tba-1, tba-2, tbb-1, tlk-1, tpxl-1, tsr-1, ubc-12, unc-37, utx-1, wdr-5.1, Y116A8C.19, zen-4, ZK1053.7

Set: histone methyltransferase activity (H3-K79 specific) (GO:0031151)
